Phenotype: enlarged inguinal lymph nodes
Species: Mus musculus
Database: Mouse Genome Informatics, Mammalian Phenotype annotations of single-gene genotypes
Description: increased size of the lymph nodes located in the groin area
Identifier: MP:0009623
Synonyms: increased inguinal lymph node size
Parent terms: is a abnormal inguinal lymph node morphology

Genes whose perturbation gives this phenotype (8):
- Cebpb (CCAAT/enhancer binding protein beta): Cebpb<tm1Vpo>/Cebpb<tm1Vpo> PMID:7744000
- Gpr132 (G protein-coupled receptor 132): Gpr132<tm1Witt>/Gpr132<tm1Witt> PMID:11371358
- Hr (Hr, lysine demethylase and nuclear receptor corepressor): Hr<USP>/Hr<USP> PMID:7640630
- Il6st (interleukin 6 signal transducer): Il6st<tm1Thir>/Il6st<tm1Thir> PMID:10661409
- Irf2 (interferon regulatory factor 2): Irf2<tm1Mak>/Irf2<tm1Mak> PMID:11114377
- Nos2 (nitric oxide synthase 2, inducible): Nos2<tm1Lau>/Nos2<tm1Lau> PMID:15199408
- Plcd1 (phospholipase C, delta 1): Plcd1<tm1Tta>/Plcd1<tm1Tta> PMID:22805570
- Prkch (protein kinase C, eta): Prkch<tm1.2Gasc>/Prkch<tm1.2Gasc> PMID:22155788
